GO term: fatty acid synthase activity
Species: Aspergillus nidulans FGSC A4
Database: Gene Ontology annotations
Description: Catalysis of the reaction: acetyl-CoA + n malonyl-CoA + 2n NADPH + 2n H+ = long-chain fatty acid + n+1 CoA + n CO2 + 2n NADP+.
Identifier: GO:0004312
Synonyms: fatty-acid synthase activity
Parent terms: is a acyltransferase activity, transferring groups other than amino-acyl groups
Aspect: molecular function
Evidence codes: IBA biological aspect of ancestor; IEA electronic annotation; IMP mutant phenotype; ISA sequence alignment

Genes annotated directly (5):
- ANIA_07873 (tetrafunctional fatty acid synthase subunit atnM): enables, IBA; IEA
- ANIA_09407 (fatty acid synthase subunit fasA): enables, IMP PMID:8962148; IEA; ISA PMID:8962148
- ANIA_09408 (tetrafunctional fatty acid synthase subunit FAS1): enables, IBA; IEA; ISA PMID:8962148
- pkiC: enables, IBA; IEA
- stcK: enables, IBA; IEA

Genes annotated directly: enables, IBA (26):
afoE, afoG, ANIA_00523, ANIA_02032, ANIA_02035, ANIA_03230, ANIA_03386, ANIA_03612, ANIA_06431, ANIA_06448, ANIA_06791, ANIA_07071, ANIA_07838, ANIA_07855, ANIA_08910, ANIA_09005, ANIA_10430, ANIA_11191, apdA, aptA, ausA, fma-PKS, mdpG, orsA, sdgA,
stcA

Genes annotated directly: enables, IEA (4):
ANIA_07880, ANIA_07856, stcJ, pkiB
